clathrin heavy chain binding
Candida albicans SC5314, Gene Ontology annotations

Binding to a clathrin heavy chain.

Identifier: GO:0032050
Parent terms: is a clathrin binding
Aspect: molecular function
Evidence codes: IBA biological aspect of ancestor

Genes annotated directly (2):
- CAALFM_C400590CA (uncharacterized protein): enables, IBA
- CLC1 (Clc1p): enables, IBA
